# vasculitis

Organism: Xenopus laevis
Source: Alliance of Genome Resources disease annotations
Evidence codes: IEA electronic annotation

A vascular disease that is characterized by inflammation of the blood vessels.

Associated genes (17):
- aicda.L (activation-induced cytidine deaminase L homeolog): marker via orthology, IEA based on AICDA (Hsa)
- aicda.S (activation-induced cytidine deaminase S homeolog): marker via orthology, IEA based on AICDA (Hsa)
- cast.L (calpastatin L homeolog): implicated via orthology, IEA based on CAST (Hsa)
- cast.S (calpastatin S homeolog): implicated via orthology, IEA based on CAST (Hsa)
- csf3.L (colony stimulating factor 3 L homeolog): implicated via orthology, IEA based on CSF3 (Hsa)
- csf3.S (colony stimulating factor 3 S homeolog): implicated via orthology, IEA based on CSF3 (Hsa)
- hck.L (HCK proto-oncogene, Src family tyrosine kinase L homeolog): implicated via orthology, IEA based on HCK (Hsa)
- il10.L (interleukin 10 L homeolog): marker via orthology, IEA based on IL10 (Hsa)
- il10.S (interleukin 10 S homeolog): marker via orthology, IEA based on IL10 (Hsa)
- lyn.L (LYN proto-oncogene, Src family tyrosine kinase L homeolog): implicated via orthology, IEA based on LYN (Hsa)
- lyn.S (LYN proto-oncogene, Src family tyrosine kinase S homeolog): implicated via orthology, IEA based on LYN (Hsa)
- mpo.L (myeloperoxidase L homeolog): implicated via orthology, IEA based on MPO (Hsa)
- mpo.S (myeloperoxidase S homeolog): implicated via orthology, IEA based on MPO (Hsa)
- nos3.L (nitric oxide synthase 3 L homeolog): implicated via orthology, IEA based on NOS3 (Hsa)
- serpina3.L (serpin peptidase inhibitor, clade A (alpha-1 antiproteinase, antitrypsin), member 3 L homeolog): implicated via orthology, IEA based on SERPINA3 (Hsa)
- tbk1.L (TANK binding kinase 1 L homeolog): implicated via orthology, IEA based on TBK1 (Hsa)
- tbk1.S (TANK binding kinase 1 S homeolog): implicated via orthology, IEA based on TBK1 (Hsa)

Further genes annotated to more specific terms (129):
ace.L ada2.L ada2.S adipoq.L adipoq.S agt.L agt.S cat.2.L cat.2.S cat.3.L cat.3.S cat.L ccr2.L ccr2.S cd36.L cd36.S cd40.L cd40.S cd40lg.L cd40lg.S cd86.L cd86.S cfb.L cfb.S clu.L
cpb2.L cpb2.S crh.L crh.S crp.2.L crp.2.S crp.4.L crp.L ctla4.L ctla4.S cyp1a1.L cyp1a1.S dhcr7.L dhcr7.S dll1.L dll1.S edn1.L edn1.S f5.L fas.S fgf2.L fgf2.S flt1.L flt1.S fut2.L
fut2.S gdnf.L gdnf.S gfra1.L gfra1.S hmgb1.L hmgb1.S hmox1.L hmox1.S hspa1a.L hspa1a.S hspa1l.S ifng.L ifng.S igf1.L igf1.S ikbkg.L il18.L il18.S il1b.L il1b.S il21r.L il21r.S il6.L il6.S
irf8.L irf8.S itga2.L jag1.L jag1.S kng1.L kng1.S mbl2.L mfge8.L mfge8.S mhc1-uaa.L mlx.L mlx.S mmp2.S mmp3.L mmp9.2.L mmp9.2.S mmp9.S nppb.L nppb.S plat.L proz.L ptpn22.L selp.L selp.S
serpine1.L serpine1.S slc11a1.L sod1.L sod1.S stat3.L stat4.L tgfb1.L tgfb1.S tgfbi.L tgfbi.S tlr2.L tlr2.S tlr3.L tnf.L tnf.S tnfrsf1a.L tnfrsf1a.S vcam1.L vcam1.S vdr.L vdr.S vegfa.L vegfa.S vim.2.L
vim.L vim.S vtn.L vwf.L

Identifier: DOID:865
Synonyms: Angiitides; Angiitis; Vasculitides
Parent terms: is a vascular disease
Child terms with annotated genes: Cogan syndrome (2); retinal vasculitis (8); thromboangiitis obliterans (3); Behcet's disease (80); Kawasaki disease (38); central nervous system vasculitis (25); Arteritis (38); Systemic Vasculitis (22); hypersensitivity vasculitis (14)
